microRNA set: motile cilium (GO:0031514)
Species: Rattus norvegicus
Database: miEAA, GO Annotations indirect mature

microRNAs (3):
- rno-miR-139-5p
- rno-miR-206-3p
- rno-miR-433-3p
